SF3A2
Homo sapiens, miEAA, NPInter mature

microRNAs (10):
- hsa-miR-149-3p
- hsa-miR-181b-3p
- hsa-miR-194-3p
- hsa-miR-2278
- hsa-miR-31-3p
- hsa-miR-33a-3p
- hsa-miR-33b-3p
- hsa-miR-376a-3p
- hsa-miR-376b-3p
- hsa-miR-758-3p
